GO term: platelet-derived growth factor receptor signaling pathway
Species: Macaca mulatta
Database: Gene Ontology annotations
Description: The series of molecular signals initiated by a ligand binding to a platelet-derived growth factor receptor on the surface of a target cell, and ending with the regulation of a downstream cellular process, e.g. transcription.
Identifier: GO:0048008
Synonyms: PDGF receptor signaling pathway; PDGF receptor signalling pathway; PDGFR signaling pathway
Parent terms: is a cell surface receptor protein tyrosine kinase signaling pathway
Child terms with annotated genes: platelet-derived growth factor receptor-alpha signaling pathway (1); platelet-derived growth factor receptor-beta signaling pathway (6); VEGF-activated platelet-derived growth factor receptor signaling pathway (3)
Aspect: biological process
Evidence codes: IBA biological aspect of ancestor; IEA electronic annotation

Genes annotated directly (5):
- PLAT (plasminogen activator, tissue type): involved in, IBA
- PDGFB (platelet derived growth factor subunit B): involved in, IBA; IEA
- PDGFD (platelet derived growth factor D): involved in, IBA
- PDGFC (platelet derived growth factor C): involved in, IBA
- PDGFA (platelet derived growth factor subunit A): involved in, IBA; IEA

Genes annotated directly: involved in, IEA (7):
FER NR4A3 NRP1 PDGFRA PDGFRB PDGFRL PTPRJ

Further genes annotated to more specific terms (4):
- VEGFA (vascular endothelial growth factor A)
- PTPN1 (protein tyrosine phosphatase non-receptor type 1)
- ABL1 (ABL proto-oncogene 1, non-receptor tyrosine kinase)
- LOX (lysyl oxidase)
